Organism: Homo sapiens
Source: miEAA, NPInter mature

microRNAs (8):
- hsa-miR-101-3p
- hsa-miR-141-3p
- hsa-miR-16-1-3p
- hsa-miR-200a-3p
- hsa-miR-27a-3p
- hsa-miR-27b-3p
- hsa-miR-489-3p
- hsa-miR-615-3p

microRNA set: LONRF2
